Organism: Saccharomyces cerevisiae S288C
Source: Gene Ontology annotations
Aspect: molecular function
Evidence codes: IDA direct assay; IEA electronic annotation; IPI physical interaction; ISS sequence or structural similarity

Genes annotated directly (3):
- TRM7 (tRNA methyltransferase TRM7): enables, ISS
- TSR3 (ribosome biogenesis protein TSR3): enables, IEA
- TYW1 (putative tRNA 4-demethylwyosine synthase): enables, IDA (part of wybutosine biosynthetic process) PMID:34184886

Complexes and other annotated entities (3):
- trm8-trm82 tRNA (guanine-N(7)-)-methyltransferase: enables, IPI PMID:12403464
- tRNA (adenine(58)-N(1))-methyltransferase complex: enables, IPI PMID:27582183
- BUD23-TRM112 methyltransferase complex: enables, IPI PMID:25489090

GO term: S-adenosyl-L-methionine binding
Binding to S-adenosyl-L-methionine.
Identifier: GO:1904047
Parent terms: is a cation binding; is a sulfur compound binding
